# Phytanic Acid Peroxisomal Oxidation

Organism: Homo sapiens
Source: PathWhiz, Enrichment Map gene sets

Genes (6):
PHYH ABCD1 SLC27A2 ALDH3A2 HACL1 ABCD2

Identifier: PW000041
